Set: Hand1::Tcfe2a (mouse)
Species: Mus musculus
Database: Enrichr library TRANSFAC and JASPAR PWMs
Set type: genes with a predicted binding motif of a transcription factor near the promoter
Resource: http://jaspar.genereg.net/html/DOWNLOAD/

Genes (110):
- Sarnp (SAP domain containing ribonucleoprotein)
- Spryd4 (SPRY domain containing 4)
- Speer4a2 (spermatogenesis associated glutamate (E)-rich protein 4A2)
- Gpr68 (G protein-coupled receptor 68)
- Adgrf4 (adhesion G protein-coupled receptor F4)
- Mir3093 (microRNA 3093)
- Nphp1 (nephronophthisis 1 (juvenile) homolog (human))
- Tex47 (testis expressed 47)
- Arap1 (ArfGAP with RhoGAP domain, ankyrin repeat and PH domain 1)
- Cast (calpastatin)
- Pbx3 (pre B cell leukemia homeobox 3)
- Aurkaip1 (aurora kinase A interacting protein 1)
- Pkd2 (polycystin 2, transient receptor potential cation channel)
- Dmtf1l (cyclin D binding myb like transcription factor 1 like)
- Sec23ip (Sec23 interacting protein)
- Tmem154 (transmembrane protein 154)
- Or5ak24 (olfactory receptor family 5 subfamily AK member 24)
- Snord58b (small nucleolar RNA, C/D box 58B)
- Washc3 (WASH complex subunit 3)
- Ptpn3 (protein tyrosine phosphatase, non-receptor type 3)
- Mucl2 (mucin-like 2)
- Dbr1 (debranching RNA lariats 1)
- Lonrf1 (LON peptidase N-terminal domain and ring finger 1)
- Fezf1 (Fez family zinc finger 1)
- Mir338 (microRNA 338)
- Pfkfb2 (6-phosphofructo-2-kinase/fructose-2,6-biphosphatase 2)
- Or52j3 (olfactory receptor family 52 subfamily J member 3)
- Rbm10 (RNA binding motif protein 10)
- Gm6222 (predicted pseudogene 6222)
- Upf3b (UPF3 regulator of nonsense transcripts homolog B (yeast))
- Ccdc198 (coiled-coil domain containing 198)
- Max (Max protein)
- Scrn1 (secernin 1)
- Snord116l1 (small nucleolar RNA, C/D box 116-like 1)
- Cdh24 (cadherin-like 24)
- Magi1 (membrane associated guanylate kinase, WW and PDZ domain containing 1)
- Srsf19 (serine and arginine rich splicing factor 19)
- Lsamp (limbic system-associated membrane protein)
- 9130401M01Rik (RIKEN cDNA 9130401M01 gene)
- LOC100502953
- Snord116 (small nucleolar RNA, C/D box 116 cluster)
- Vamp7 (vesicle-associated membrane protein 7)
- 4933430I17Rik (RIKEN cDNA 4933430I17 gene)
- Ssty2 (spermiogenesis specific transcript on the Y 2)
- Mrps5 (mitochondrial ribosomal protein S5)
- Ppm1m (protein phosphatase 1M)
- Snord116l2 (small nucleolar RNA, C/D box 116-like 2)
- Mcf2l (mcf.2 transforming sequence-like)
- Rn4.5s (4.5S RNA)
- Ncr1 (natural cytotoxicity triggering receptor 1)
- Btla (B and T lymphocyte associated)
- Zfp599 (zinc finger protein 599)
- 4930526I15Rik (RIKEN cDNA 4930526I15 gene)
- Dnajc27 (DnaJ heat shock protein family (Hsp40) member C27)
- H60c (histocompatibility 60c)
- Omt2a (oocyte maturation, alpha)
- Speer4a1 (spermatogenesis associated glutamate (E)-rich protein 4A1)
- Wdsub1 (WD repeat, SAM and U-box domain containing 1)
- Ampd3 (adenosine monophosphate deaminase 3)
- Prex1 (phosphatidylinositol-3,4,5-trisphosphate-dependent Rac exchange factor 1)
- Bnip1 (BCL2/adenovirus E1B interacting protein 1)
- Ces2g (carboxylesterase 2G)
- 2210408I21Rik (RIKEN cDNA 2210408I21 gene)
- Gprin3 (GPRIN family member 3)
- Rabggtb (Rab geranylgeranyl transferase, b subunit)
- Or8b9 (olfactory receptor family 8 subfamily B member 9)
- 2810405F15Rik (RIKEN cDNA 2810405F15 gene)
- Zfp790 (zinc finger protein 790)
- Taf6l (TATA-box binding protein associated factor 6 like)
- Krt40 (keratin 40)
- Pcyox1 (prenylcysteine oxidase 1)
- Rftn2 (raftlin family member 2)
- Cpne2 (copine II)
- MGC107098
- Gm381 (predicted gene, 381)
- Krt13 (keratin 13)
- Slc2a7 (solute carrier family 2 (facilitated glucose transporter), member 7)
- Cdk2 (cyclin dependent kinase 2)
- Tmco4 (transmembrane and coiled-coil domains 4)
- Mir152 (microRNA 152)
- Flt1 (FMS-like tyrosine kinase 1)
- Fut8 (fucosyltransferase 8)
- Zbtb49 (zinc finger and BTB domain containing 49)
- Plcxd1 (phosphatidylinositol-specific phospholipase C, X domain containing 1)
- Stk39 (serine/threonine kinase 39)
- Ndc1 (NDC1 transmembrane nucleoporin)
- Tsen15 (tRNA splicing endonuclease subunit 15)
- Cntn5 (contactin 5)
- Atp6v0a2 (ATPase, H+ transporting, lysosomal V0 subunit A2)
- Polk (polymerase (DNA directed), kappa)
- Or4c110 (olfactory receptor family 4 subfamily C member 110)
- H2-T13 (histocompatibility 2, T region locus 13)
- Pom121l2 (POM121 transmembrane nucleoporin like 2)
- Glod5 (glyoxalase domain containing 5)
- Dennd2a (DENN domain containing 2A)
- Cops9 (COP9 signalosome subunit 9)
- Chn2 (chimerin 2)
- Ccl28 (C-C motif chemokine ligand 28)
- A230020J21Rik (RIKEN cDNA A230020J21 gene)
- Abcd1 (ATP-binding cassette, sub-family D member 1)
- Or7e178 (olfactory receptor family 7 subfamily E member 178)
- Tiparp (TCDD-inducible poly(ADP-ribose) polymerase)
- Btg2 (BTG anti-proliferation factor 2)
- Nudt4 (nudix hydrolase 4)
- Prss35 (serine protease 35)
- Castor2 (cytosolic arginine sensor for mTORC1 subunit 2)
- Slc36a1 (solute carrier family 36 (proton/amino acid symporter), member 1)
- Fen1 (flap structure specific endonuclease 1)
- Lrp12 (low density lipoprotein-related protein 12)
- Muc4 (mucin 4)
